Small-inducible cytokine A11 (CCL11)
Therapeutic Target Database, clinical trial target

Gene: CCL11
Synonyms: Smallinducible cytokine A11; SCYA11; Eotaxin; Eosinophil chemotactic protein; CC motif chemokine 11; C-C motif chemokine 11
Class: Cytokine: CC chemokine
Function: Binds to CCR3. In response to the presence of allergens, this protein directly promotes the accumulation of eosinophils, a prominent feature of allergic inflammatory reactions.

Drugs by highest clinical status
Phase 2: Bertilimumab (modulator)
